Organism: Sus scrofa
Source: Gene Ontology annotations
Aspect: cellular component
Evidence codes: IBA biological aspect of ancestor; IEA electronic annotation

Genes annotated directly (1):
- SQSTM1 (sequestosome 1): is active in, IBA | located in, IEA

Genes annotated directly: located in, IEA (5):
EPS15, HDAC6, PSEN1, UBD, UBQLN1

GO term: aggresome
An inclusion body formed by dynein-dependent retrograde transport of an aggregated protein on microtubules.
Identifier: GO:0016235
Parent terms: is a inclusion body
